# muscle cell of metathoracic ventral acute muscle 1

Organism: Drosophila melanogaster
Source: FlyBase phenotype annotations (phenotypic class, or the anatomical structure affected)

Any muscle cell (FBbt:00005074) that is part of some metathoracic ventral acute muscle 1 (FBbt:00058391).

Genes whose perturbation gives this phenotype (1):
- Dr (Drop): Dr<Δ68> PMID:9486795

Identifier: FBbt:00000560
Synonyms: muscle cell of metathoracic ventral superficial 1; T3 VA1 cell; T3 vs1 cell
Parent terms: is a metathoracic acute muscle cell; is a muscle cell of ventral acute muscle 1; part of metathoracic ventral acute muscle 1
